Organism: Drosophila melanogaster
Source: FlyEnrichr library GO Cellular Component 2018
Set type: genes annotated to a Gene Ontology cellular component

Genes (41):
- Ada3 (transcriptional Adaptor 3)
- Asciz (ASCIZ zinc finger protein)
- ash2 (absent, small, or homeotic discs 2)
- Cdk12 (Cyclin-dependent kinase 12)
- Cdk9 (Cyclin-dependent kinase 9)
- Chd1 (Chromodomain-helicase-DNA-binding protein 1)
- cnc (cap-n-collar)
- CycT (Cyclin T)
- Gcn5 (Gcn5 acetyltransferase)
- Hrb87F (Heterogeneous nuclear ribonucleoprotein at 87F)
- Hrb98DE (Heterogeneous nuclear ribonucleoprotein at 98DE)
- JIL-1 (JIL-1 kinase)
- Keap1 (Keap1)
- lawc (leg arista wing complex)
- mam (mastermind)
- Mhc (Myosin heavy chain)
- Moe (Moesin)
- Nipped-A (Nipped-A)
- Nup98-96 (Nucleoporin 98-96kD)
- Parp1 (Poly-(ADP-ribose) polymerase 1)
- Pep (Protein on ecdysone puffs)
- pho (pleiohomeotic)
- Polr2A (RNA polymerase II subunit A)
- Polr2C (RNA polymerase II subunit C)
- REG (Proteasome regulator gamma)
- Rm62 (Rm62)
- RpL11 (Ribosomal protein L11)
- scf (supercoiling factor)
- Sec13 (Secretory 13)
- spt4 (spt4)
- Spt5 (Spt5)
- Spt6 (Spt6)
- sqd (squid)
- Su(Tpl) (Suppressor of Triplolethal)
- Su(var)205 (Suppressor of variegation 205)
- TH1 (TH1)
- Top1 (Topoisomerase 1)
- trr (trithorax-related)
- vig (vasa intronic gene)
- vig2 (vig2)
- Xpd (Xeroderma pigmentosum D)

Gene list: polytene chromosome puff (GO:0005703)
